# PMC7823074-ciaa751 Suppl Supplementary Table 4.xlsx-Down-reg In IH-TB-Ensembl ID

Organism: Homo sapiens
Source: Enrichr library Rummagene signatures
Set type: gene sets mined from supplementary tables of open-access papers
Resource: https://rummagene.com/

Labelled down (118):
- COBLL1 (cordon-bleu WH2 repeat protein like 1)
- NUP210 (nucleoporin 210)
- TMEM86A (transmembrane protein 86A)
- ILF3 (interleukin enhancer binding factor 3)
- AARS2 (alanyl-tRNA synthetase 2, mitochondrial)
- WDR11 (WD repeat domain 11)
- AFF3 (ALF transcription elongation factor 3)
- FAM53B (family with sequence similarity 53 member B)
- DDX18 (DEAD-box helicase 18)
- ZNF696 (zinc finger protein 696)
- RCC2 (regulator of chromosome condensation 2)
- GGA2 (golgi associated, gamma adaptin ear containing, ARF binding protein 2)
- DNAAF10 (dynein axonemal assembly factor 10)
- RAD54L2 (RAD54 like 2)
- DARS2 (aspartyl-tRNA synthetase 2, mitochondrial)
- ICMT (isoprenylcysteine carboxyl methyltransferase)
- PIK3C2B (phosphatidylinositol-4-phosphate 3-kinase catalytic subunit type 2 beta)
- CYP2U1 (cytochrome P450 family 2 subfamily U member 1)
- NIBAN3 (niban apoptosis regulator 3)
- TNFRSF13C (TNF receptor superfamily member 13C)
- POLR1B (RNA polymerase I subunit B)
- TSPYL6 (TSPY like 6)
- HNRNPA3 (heterogeneous nuclear ribonucleoprotein A3)
- NUP133 (nucleoporin 133)
- ACCS (1-aminocyclopropane-1-carboxylate synthase homolog (inactive))
- MUC6 (mucin 6, oligomeric mucus/gel-forming (gene/pseudogene))
- CRY1 (cryptochrome circadian regulator 1)
- PLXNA1 (plexin A1)
- EPN2 (epsin 2)
- PNPT1 (polyribonucleotide nucleotidyltransferase 1)
- FAM117B (family with sequence similarity 117 member B)
- TSLIG3B (tRNA splicing ligase complex subunit 3B)
- ACACB (acetyl-CoA carboxylase beta)
- LIMD1 (LIM domain containing 1)
- PHLPP2 (PH domain and leucine rich repeat protein phosphatase 2)
- ARHGEF3 (Rho guanine nucleotide exchange factor 3)
- STRBP (spermatid perinuclear RNA binding protein)
- GLUD2 (glutamate dehydrogenase 2)
- ATXN7L3B (ataxin 7 like 3B)
- ARRDC2 (arrestin domain containing 2)
- MTSS1 (MTSS I-BAR domain containing 1)
- ZNF773 (zinc finger protein 773)
- ZFTA (zinc finger translocation associated)
- ZNF202 (zinc finger protein 202)
- SFPQ (splicing factor proline and glutamine rich)
- POP1 (POP1 ribonuclease P/MRP subunit)
- ABCC10 (ATP binding cassette subfamily C member 10)
- PDE4DIP (phosphodiesterase 4D interacting protein)
- DNAAF5 (dynein axonemal assembly factor 5)
- GLUD1 (glutamate dehydrogenase 1)
- ELP1 (elongator acetyltransferase complex subunit 1)
- SIK1 (salt inducible kinase 1)
- CA5B (carbonic anhydrase 5B)
- PFAS (phosphoribosylformylglycinamidine synthase)
- ADARB1 (adenosine deaminase RNA specific B1)
- SERPINB9 (serpin family B member 9)
- PPIP5K1 (diphosphoinositol pentakisphosphate kinase 1)
- DEPDC5 (DEP domain containing 5, GATOR1 subcomplex subunit)
- LBH (LBH regulator of Wnt signaling pathway)
- UTP23 (UTP23 small subunit processome component)
- SFMBT1 (Scm like with four mbt domains 1)
- PPP1R3F (protein phosphatase 1 regulatory subunit 3F)
- POFUT1 (protein O-fucosyltransferase 1)
- MSI2 (musashi RNA binding protein 2)
- CAMK2D (calcium/calmodulin dependent protein kinase II delta)
- CLPX (caseinolytic mitochondrial matrix peptidase chaperone subunit X)
- CEP85 (centrosomal protein 85)
- ZSCAN18 (zinc finger and SCAN domain containing 18)
- PCNT (pericentrin)
- LIG1 (DNA ligase 1)
- NR3C2 (nuclear receptor subfamily 3 group C member 2)
- PPP1R16B (protein phosphatase 1 regulatory subunit 16B)
- ABHD6 (abhydrolase domain containing 6, acylglycerol lipase)
- RRP1B (ribosomal RNA processing 1B)
- TSPYL1 (TSPY like 1)
- NCBP2 (nuclear cap binding protein subunit 2)
- VAV2 (vav guanine nucleotide exchange factor 2)
- BAHD1 (bromo adjacent homology domain containing 1)
- NUDT15 (nudix hydrolase 15)
- NSUN2 (NOP2/Sun RNA methyltransferase 2)
- THOC1 (THO complex subunit 1)
- STARD7 (StAR related lipid transfer domain containing 7)
- CLN8 (CLN8 transmembrane ER and ERGIC protein)
- UBE2G2 (ubiquitin conjugating enzyme E2 G2)
- VASH1 (vasohibin 1)
- ODF2 (outer dense fiber of sperm tails 2)
- ZNF329 (zinc finger protein 329)
- CREBL2 (cAMP responsive element binding protein like 2)
- SPRED1 (sprouty related EVH1 domain containing 1)
- PIEZO1 (piezo type mechanosensitive ion channel component 1 (Er blood group))
- KLF8 (KLF transcription factor 8)
- TIAM1 (TIAM Rac1 associated GEF 1)
- SLC4A10 (solute carrier family 4 member 10)
- NICN1 (nicolin 1, tubulin polyglutamylase complex subunit)
- DENND11 (DENN domain containing 11)
- TXLNG (taxilin gamma)
- PPM1K (protein phosphatase, Mg2+/Mn2+ dependent 1K)
- CMKLR1 (chemerin chemokine-like receptor 1)
- EXOC6B (exocyst complex component 6B)
- RAB30 (RAB30, member RAS oncogene family)
- MICAL3 (microtubule associated monooxygenase, calponin and LIM domain containing 3)
- PKD1 (polycystin 1, transient receptor potential channel interacting)
- RBBP7 (RB binding protein 7, chromatin remodeling factor)
- PTPRS (protein tyrosine phosphatase receptor type S)
- RIOX2 (ribosomal oxygenase 2)
- ZNF419 (zinc finger protein 419)
- UNK (unk zinc finger)
- LARGE2 (LARGE xylosyl- and glucuronyltransferase 2)
- NCBP1 (nuclear cap binding protein subunit 1)
- IRF8 (interferon regulatory factor 8)
- KBTBD11 (kelch repeat and BTB domain containing 11)
- NCBP2L (nuclear cap binding protein subunit 2 like)
- COQ6 (coenzyme Q6, monooxygenase)
- CYSLTR2 (cysteinyl leukotriene receptor 2)
- TPRKB (TP53RK binding protein)
- DBR1 (debranching RNA lariats 1)
- RAPGEF1 (Rap guanine nucleotide exchange factor 1)
- IGFBP3 (insulin like growth factor binding protein 3)

Study: PMC7823074
